Organism: Mus musculus
Source: Rat Genome Database disease ontology annotations
Further genes annotated only to more specific terms: 840
Evidence codes: EXP inferred from experiment; IMP mutant phenotype; ISO sequence orthology

Genes annotated directly (115):
- Fcgr4 (Fc receptor, IgG, low affinity IV): treatment, ISO PMID:22025730
- Il2rb (interleukin 2 receptor, beta chain): ISO from CTD PMID:21625544
- Ccl17 (C-C motif chemokine ligand 17): ISO from CTD PMID:21625544
- Tgfb1 (transforming growth factor, beta 1): ISO from CTD PMID:19138248
- Cd14 (CD14 antigen): resistance, ISO PMID:19222419
- Ghsr (growth hormone secretagogue receptor): ISO from ClinVar PMID:14715843
- Cxcl15 (C-X-C motif chemokine ligand 15): EXP from CTD PMID:21625544
- Ccl12 (C-C motif chemokine ligand 12): EXP from CTD PMID:21625544
- Ccl24 (C-C motif chemokine ligand 24): ISO from CTD PMID:21625544
- Cd40lg (CD40 ligand): ISO from CTD PMID:21625544
- Ccl2 (C-C motif chemokine ligand 2): ISO from CTD PMID:15585374
- Selp (selectin, platelet): ISO from CTD PMID:12929084
- Mylk (myosin, light polypeptide kinase): ISO from CTD PMID:15621374
- Ccr2 (C-C motif chemokine receptor 2): ISO from CTD PMID:21625544
- Hivep2 (human immunodeficiency virus type I enhancer binding protein 2): ISO from ClinVar PMID:28492532
- Hcfc1 (host cell factor C1): ISO from ClinVar PMID:28492532
- Il1r2 (interleukin 1 receptor, type II): ISO from CTD PMID:21625544
- Asxl3 (ASXL transcriptional regulator 3): ISO from ClinVar PMID:25741868
- Ccr9 (C-C motif chemokine receptor 9): ISO from CTD PMID:21625544
- Akr1b1 (aldo-keto reductase family 1 member B): ISO PMID:16979157
- Kng1 (kininogen 1): ISO from CTD PMID:11160071
- Mrps34 (mitochondrial ribosomal protein S34): ISO from ClinVar PMID:25741868
- Il5ra (interleukin 5 receptor, alpha): ISO from CTD PMID:21625544
- Ccl8 (C-C motif chemokine ligand 8): ISO from CTD PMID:21625544
- Cxcl3 (C-X-C motif chemokine ligand 3): ISO from CTD PMID:21625544
- Icam1 (intercellular adhesion molecule 1): ISO PMID:15587302; ISO PMID:7524984
- Il2 (interleukin 2): IMP PMID:21509781
- Cxcl1 (C-X-C motif chemokine ligand 1): ISO from CTD PMID:21625544
- Ccr6 (C-C motif chemokine receptor 6): ISO from CTD PMID:21625544
- Il13 (interleukin 13): ISO PMID:11588017; ISO from CTD PMID:21625544
- Commd1 (COMM domain containing 1): ISO from CTD PMID:22216203
- Itgb2 (integrin beta 2): ISO from CTD PMID:21625544
- Tnfrsf1b (tumor necrosis factor receptor superfamily, member 1b): ISO from CTD PMID:21625544
- Bcl2a1b (B cell leukemia/lymphoma 2 related protein A1b): IMP PMID:11733571
- Tslp (thymic stromal lymphopoietin): ISO from CTD PMID:33836808
- Ppbp (pro-platelet basic protein): ISO from CTD PMID:23624239
- Il21 (interleukin 21): ISO PMID:29311948
- Ccl3 (C-C motif chemokine ligand 3): ISO from CTD PMID:15585374
- Cxcl9 (C-X-C motif chemokine ligand 9): ISO from CTD PMID:21625544
- Mthfr (methylenetetrahydrofolate reductase): ISO from CTD PMID:16766537
- Gstp1 (glutathione S-transferase, pi 1): susceptibility, ISO PMID:20526719
- Ins2 (insulin II): treatment, ISO PMID:20667094
- Cyp1a1 (cytochrome P450, family 1, subfamily a, polypeptide 1): ISO from CTD PMID:19022366
- Il4 (interleukin 4): ISO from CTD PMID:16095146
- Map2k6 (mitogen-activated protein kinase kinase 6): ISO from CTD PMID:21544193
- Mif (macrophage migration inhibitory factor (glycosylation-inhibiting factor)): ISO PMID:14962818
- Arhgap28 (Rho GTPase activating protein 28): susceptibility, ISO PMID:33768542
- H2-M2 (histocompatibility 2, M region locus 2): ISO from CTD PMID:23541086
- Tnf (tumor necrosis factor): ISO from CTD PMID:16095146
- Ccl9 (C-C motif chemokine ligand 9): EXP from CTD PMID:21625544
- Pus7 (pseudouridylate synthase 7): ISO from ClinVar PMID:25741868
- Cx3cl1 (C-X3-C motif chemokine ligand 1): ISO from CTD PMID:21625544
- Ifngr1 (interferon gamma receptor 1): ISO PMID:15108702
- Foxp3 (forkhead box P3): ISO from CTD PMID:27965764
- Il17a (interleukin 17A): ISO from CTD PMID:21625544
- Hp (haptoglobin): ISO from CTD PMID:16597321
- Dsg1a (desmoglein 1 alpha): ISO from CTD PMID:23974871
- Dpf2 (double PHD fingers 2): ISO from ClinVar PMID:28533407
- Il1r1 (interleukin 1 receptor, type I): ISO from CTD PMID:21625544
- H2-Ab1 (histocompatibility 2, class II antigen A, beta 1): ISO PMID:10202362; ISO PMID:10689122; ISO PMID:16112029; 1 more | susceptibility, ISO PMID:15853900; ISO PMID:20684489
- Arid1b (AT-rich interaction domain 1B): ISO from ClinVar PMID:21801163
- Tgfb2 (transforming growth factor, beta 2): ISO from ClinVar PMID:25741868
- Il18 (interleukin 18): ISO from CTD PMID:21625544
- Cxcr2 (C-X-C motif chemokine receptor 2): ISO from CTD PMID:21625544
- Ifng (interferon gamma): ISO from CTD PMID:10886234
- H2-Eb1 (histocompatibility 2, class II antigen E beta): ISO PMID:10689122; ISO PMID:16112029; ISO from CTD PMID:8725357 | susceptibility, ISO PMID:15853900
- Ace (angiotensin I converting enzyme): susceptibility, ISO PMID:10200023
- Ltc4s (leukotriene C4 synthase): ISO PMID:16211251
- Il6st (interleukin 6 signal transducer): ISO from CTD PMID:21625544
- Cdhr3 (cadherin-related family member 3): ISO PMID:30584054
- Tap1 (transporter 1, ATP-binding cassette, sub-family B (MDR/TAP)): ISO PMID:11591192
- Clec4a3 (C-type lectin domain family 4, member a3): ISO from CTD PMID:23624239
- Lta (lymphotoxin A): ISO PMID:11591192; ISO PMID:22545387
- Ccl4 (C-C motif chemokine ligand 4): ISO from CTD PMID:15585374
- Scn9a (sodium channel, voltage-gated, type IX, alpha): ISO from ClinVar PMID:19763161
- Npsr1 (neuropeptide S receptor 1): ISO PMID:19996348
- Il16 (interleukin 16): ISO from CTD PMID:23624239
- Src (src proto-oncogene, non-receptor tyrosine kinase): ISO from ClinVar PMID:25741868
- Scn2a (sodium channel, voltage-gated, type II, alpha): ISO from ClinVar PMID:18414213
- Stxbp1 (syntaxin binding protein 1): ISO from ClinVar PMID:23708187
- Gstm1 (glutathione S-transferase, mu 1): susceptibility, ISO PMID:16580705
- Agt (angiotensinogen): susceptibility, ISO PMID:10200023
- Cysltr1 (cysteinyl leukotriene receptor 1): severity, ISO PMID:16776674
- Ccr1 (C-C motif chemokine receptor 1): ISO from CTD PMID:21625544
- Casp1 (caspase 1): ISO from CTD PMID:21625544
- Phf11d (PHD finger protein 11D): ISO PMID:20717939
- Slc9a6 (solute carrier family 9 (sodium/hydrogen exchanger), member 6): ISO from ClinVar PMID:25741868
- Ccl7 (C-C motif chemokine ligand 7): ISO from CTD PMID:21625544
- Il1b (interleukin 1 beta): ISO from CTD PMID:21625544
- Lrba (LPS-responsive beige-like anchor): ISO from ClinVar PMID:22608502
- Tlr4 (toll-like receptor 4): ISO PMID:20085599
- Dyrk1a (dual-specificity tyrosine phosphorylation regulated kinase 1a): ISO from ClinVar PMID:25741868
- H2-Ea (histocompatibility 2, class II antigen E alpha): ISO PMID:9104792
- Abcf1 (ATP-binding cassette, sub-family F member 1): ISO from CTD PMID:21625544
- Tac1 (tachykinin 1): ISO from CTD PMID:11160071
- Chit1 (chitinase 1): ISO PMID:17693102
- Ccl20 (C-C motif chemokine ligand 20): ISO from CTD PMID:21625544
- Col6a5 (collagen, type VI, alpha 5): ISO PMID:19961619
- Tgm5 (transglutaminase 5): ISO from ClinVar PMID:24628291
- Nos2 (nitric oxide synthase 2, inducible): ISO PMID:11692109; ISO PMID:17177683
- Alb (albumin): ISO from CTD PMID:8431628
- Tnfrsf13b (tumor necrosis factor receptor superfamily, member 13b): ISO from ClinVar PMID:16007086
- G6pdx (glucose-6-phosphate dehydrogenase X-linked): ISO from ClinVar PMID:1303182
- Il6 (interleukin 6): ISO from CTD PMID:21625544
- Tnfrsf1a (tumor necrosis factor receptor superfamily, member 1a): ISO from ClinVar PMID:16508982; ISO from CTD PMID:21625544
- Rcbtb1 (regulator of chromosome condensation (RCC1) and BTB (POZ) domain containing protein 1): ISO PMID:20717939
- Kif3a (kinesin family member 3A): susceptibility, ISO PMID:21912604
- Cd274 (CD274 antigen): ISO from CTD PMID:20488241
- Cxcr3 (C-X-C motif chemokine receptor 3): ISO from CTD PMID:21625544
- Spp1 (secreted phosphoprotein 1): ISO from CTD PMID:21625544
- Ccl19 (C-C motif chemokine ligand 19): ISO from CTD PMID:21625544
- Actl6a (actin-like 6A): ISO from ClinVar PMID:25741868
- Pf4 (platelet factor 4): ISO from CTD PMID:21625544
- H2-Aa (histocompatibility 2, class II antigen A, alpha): ISO PMID:10202362; ISO PMID:16112029; ISO from CTD PMID:8725357 | susceptibility, ISO PMID:15853900
- Ccl11 (C-C motif chemokine ligand 11): ISO from CTD PMID:21625544

Genes annotated directly: ISO from ClinVar (12):
- Adnp (activity-dependent neuroprotective protein)
- Atp13a2 (ATPase type 13A2)
- Champ1 (chromosome alignment maintaining phosphoprotein 1)
- Csnk2a1 (casein kinase 2, alpha 1 polypeptide)
- Deaf1 (DEAF1, transcription factor)
- Grin2b (glutamate receptor, ionotropic, NMDA2B (epsilon 2))
- L3mbtl1 (L3MBTL1 histone methyl-lysine binding protein)
- Msto1 (misato 1, mitochondrial distribution and morphology regulator)
- Pax9 (paired box 9)
- Ppp2r5d (protein phosphatase 2, regulatory subunit B', delta)
- Stag2 (STAG2 cohesin complex component)
- Taf1 (TATA-box binding protein associated factor 1)

Shown not to apply (1):
- Nos2 : no association, ISO PMID:10673365

Disease: allergic disease
An immune system disease that is an exaggerated immune response to allergens, such as insect venom, dust mites, pollen, pet dander, drugs or some foods.
Identifier: DOID:1205
Synonyms: allergic hypersensitivity disease; allergic reaction; allergic reactions; allergies; allergy; atopy
Parent terms: is a immune system disease
Child terms with annotated genes: erythema multiforme (52); drug allergy (127); gastrointestinal allergy (24); latex allergy (3); Sweet syndrome (4); extrinsic asthma (55); pleural tuberculosis (12); aspergillosis (45); hypersensitivity reaction type III disease (28); Delayed Hypersensitivity (215); Immediate Hypersensitivity (815); Environmental Illness (5)
